Relations of Homo sapiens ME1 in curated interaction databases, through Pathway Commons

ME1 interacts with AGR2 (BioGRID) [PMID 30575818]; APEX1 (BIND) [PMID 15674341]; AR (BioGRID) [PMID 32814769]; ARPC1B (IntAct/BioGRID) [PMID 30021884]; ARPP19 (BioGRID) [PMID 35831314]; ATF2 (BIND) [PMID 15546613]; BAP1 (BioGRID) [PMID 35446349]; BOP1 (BioGRID) [PMID 22863883]; CCNF (BioGRID) [PMID 33729478]; CDK15 (IntAct/BioGRID) [PMID 28514442]; CST3 (BioGRID) [PMID 33961781]; CTNNB1 (BIND/BioGRID) [PMID 15735679, 27684187]; CTTN (BioGRID) [PMID 22863883]; CUL3 (BioGRID) [PMID 22863883]; DDX39B (BioGRID) [PMID 35973989]; DDX5 (BIND) [PMID 15660129]; E2F1 (BIND) [PMID 11799066, 11799067]; E2F4 (BIND) [PMID 11799066, 11799067, 15525513, 15782160]; EFNB2 (IntAct/BioGRID) [PMID 26186194, 28514442]; EP300 (BIND) [PMID 11314031]; EPHA7 (IntAct/BioGRID) [PMID 35384245]; FCF1 (IntAct/BioGRID) [PMID 28514442, 33961781]; FCRL5 (IntAct/BioGRID) [PMID 28514442]; FGFR1 (IntAct/BioGRID) [PMID 35384245]; FTH1 (IntAct/BioGRID) [PMID 28514442].
ME1 interacts with GARS1 (BioGRID) [PMID 22863883]; GORASP2 (BioGRID) [PMID 22863883]; GPX4 (BioGRID) [PMID 26344197]; GSTK1 (BioGRID) [PMID 26344197]; GTF2A1 (BioGRID) [PMID 22863883]; H4C1 (BIND) [PMID 15688035]; H4C11 (BIND) [PMID 15688035]; H4C12 (BIND) [PMID 15688035]; H4C13 (BIND) [PMID 15688035]; H4C14 (BIND) [PMID 15688035]; H4C15 (BIND) [PMID 15688035]; H4C16 (BIND) [PMID 15688035]; H4C2 (BIND) [PMID 15688035]; H4C3 (BIND) [PMID 15688035]; H4C4 (BIND) [PMID 15688035]; H4C5 (BIND) [PMID 15688035]; H4C6 (BIND) [PMID 15688035]; H4C8 (BIND) [PMID 15688035]; H4C9 (BIND) [PMID 15688035]; HDAC1 (BIND) [PMID 15674334]; JUN (BIND) [PMID 15546613]; KDM5A (BIND) [PMID 15949438]; LCMT1 (BioGRID) [PMID 35831314]; LOXL2 (BioGRID) [PMID 31409639]; LYPD4 (IntAct/BioGRID) [PMID 28514442].
ME1 interacts with MAPK1 (BioGRID) [PMID 34965422]; MAPT (IntAct) [PMID 35063084]; MDH1 (IntAct) [PMID 34547241]; MED1 (BIND) [PMID 15989967]; MED21 (BIND) [PMID 15989967]; MITF (BIND) [PMID 15716956]; MSN (BioGRID) [PMID 26344197]; MYC (BIND) [PMID 15856024]; NFYA (IntAct/BioGRID) [PMID 26186194, 28514442]; NMI (BioGRID) [PMID 22863883]; NPPA (IntAct/BioGRID) [PMID 28514442]; OAZ3 (IntAct/BioGRID) [PMID 28514442]; OGT (BioGRID) [PMID 32994395]; OR2A4 (BioGRID) [PMID 33961781]; OTUD7B (BioGRID) [PMID 34965422]; PAX3 (BIND) [PMID 15688035]; PC (IntAct) [PMID 34547241]; PKM (BioGRID) [PMID 26344197]; POLR2A (BIND) [PMID 15899964]; POLRMT (BIND) [PMID 16079853]; PPWD1 (BioGRID) [PMID 35831314]; PREP (BioGRID) [PMID 26344197]; PRKN (BioGRID) [PMID 35509820]; PTPN7 (IntAct/BioGRID) [PMID 27880917]; RB1 (BIND) [PMID 15716956, 15949438].
ME1 interacts with RBL2 (BIND) [PMID 15525513, 15949438]; RHOBTB1 (BIND) [PMID 15949438]; RING1 (BioGRID) [PMID 34965422]; RIPPLY3 (BioGRID) [PMID 33961781]; RPUSD2 (BioGRID) [PMID 22863883]; SMARCA4 (BIND) [PMID 15780937]; SP1 (BIND) [PMID 11314031, 15674334]; SP3 (BIND) [PMID 11314031]; ST6GALNAC6 (BioGRID) [PMID 33961781]; STIP1 (BioGRID) [PMID 26344197]; STX17 (BioGRID) [PMID 33961781]; TAF1 (BIND) [PMID 15899964]; TAF4B (BIND) [PMID 15601843]; TBCD (BioGRID) [PMID 22863883]; TOM1 (BioGRID) [PMID 22863883]; TP53 (BIND) [PMID 15660129, 15674334, 15856012, 15989967, 16009130]; TP63 (BIND) [PMID 15856012]; TP73 (BIND) [PMID 15856012, 15893728]; TRAF3 (BioGRID) [PMID 34745083]; TRIM67 (BioGRID) [PMID 36215168]; UGDH (BioGRID) [PMID 22863883]; USP19 (BioGRID) [PMID 34965422]; USP21 (BioGRID) [PMID 34965422]; VAC14 (IntAct/BioGRID) [PMID 28514442]; VCP (BioGRID) [PMID 35562734].
ME1 interacts with VTA1 (BioGRID) [PMID 22863883]; ZBTB17 (BIND) [PMID 15856024, 16142238]; ZSCAN12 (IntAct/BioGRID) [PMID 28514442].
ME1 is in a complex with MDH1 (IntAct) [PMID 14681455, 34547241]; PC (IntAct) [PMID 14681455, 34547241].